Organism: Homo sapiens
Source: SynGO expert annotations, shown on human orthologs

Genes annotated directly (1):
- SEPTIN3 (septin 3): (Intact tissue, Non-neuronal tissue, Over-expression, Antibody, Antagonist / agonist, Electron Microscopy, Western blot, Protein-protein interaction, Confocal) PMID 35932293

Further genes annotated to more specific terms (4):
RAB26 PLEKHG5 PRKN USP5

Synaptic term: protein catabolic process at presynapse
Identifier: GO:0140247
Parent terms: under protein catabolic process at synapse
Child terms with annotated genes: regulation protein catabolic process at presynapse (4)
